Organism: Homo sapiens
Source: Gene Ontology annotations
Aspect: molecular function
Evidence codes: IBA biological aspect of ancestor; IDA direct assay; IEA electronic annotation; IMP mutant phenotype; NAS non-traceable author statement; TAS traceable author statement

Genes annotated directly (3):
- PYGB: enables, NAS PMID:3346228; IEA; IBA
- PYGL: enables, IMP PMID:10980448; IMP PMID:17705025; IDA PMID:22225877; IMP PMID:9529348; 2 more
- PYGM: enables, IDA PMID:1150650; IMP PMID:8316268; TAS PMID:9633816; IEA; 1 more

GO term: glycogen phosphorylase activity
Catalysis of the reaction: glycogen + phosphate = maltodextrin + alpha-D-glucose 1-phosphate.
Identifier: GO:0008184
Parent terms: is a 1,4-alpha-oligoglucan phosphorylase activity
